# BL342 (MEN1)

Organism: Homo sapiens
Source: Harmonizome dataset NURSA Protein Complexes
Set type: protein complex
Association: protein-protein complex associations by identification of protein in complex recovered using IP-MS
Measurement: protein complex by immuno-precipitation followed by mass spectrometry

Genes (85):
ARHGEF6 ARHGEF7 ASH2L BOP1 CACNG2 CBR1 CCAR2 CDC5L DCD DDX17 DKC1 DPY30 DSG1 DSP DYNC1H1 EEF1A2 EIF4A2 ENOX1 ENOX2 FMNL1 FUBP3 GIT1 GTF2IRD2B H1-2 H1-6
H2BC10 HAUS5 HCFC1 HCFC2 HNRNPU HRNR HSPA1B HSPA2 HSPA5 HSPA6 HSPA8 HSPB1 INPPL1 JUP KAT7 KMT2A MAD1L1 MAP3K10 MATR3 MEN1 MKI67 MPHOSPH9 MTREX MUCL3 NOP2
NUCLEOLIN NUMA1 OTOF PCBP3 PRPF19 RBBP5 RBBP7 RFC3 ROPN1B RPL11 RPL14 RPL31 RPL7 RPS13 RPS18 RPS4Y1 RPS8 RTF1 RUVBL2 SMARCE1 TARDBP TOP2A TOP2B TPR TUBA1C
TUBA3E TUBB TUBB2A TUBB4B TUBB6 UBQLN1 VIM WDR5 XPO4 ZC3H18
